Cytochrome p450 - cyp3 clan (CYP450-CYP3)
Drosophila melanogaster, FlyBase gene groups

Identifier: FBgg0001695
Parent terms: subgroup of Cytochrome p450 (CYP450)

Members (36):
Cyp28a5, Cyp28c1, Cyp28d1, Cyp28d2, Cyp308a1, Cyp309a1, Cyp309a2, Cyp310a1, Cyp317a1, Cyp6a13, Cyp6a14, Cyp6a17, Cyp6a18, Cyp6a19, Cyp6a2, Cyp6a20, Cyp6a21, Cyp6a22, Cyp6a23, Cyp6a8, Cyp6a9, Cyp6d2, Cyp6d4, Cyp6d5, Cyp6g1,
Cyp6g2, Cyp6t1, Cyp6t3, Cyp6u1, Cyp6v1, Cyp6w1, Cyp9b1, Cyp9b2, Cyp9c1, Cyp9f2, Cyp9h1
